X-linked dystonia-parkinsonism
Homo sapiens, Rat Genome Database disease ontology annotations

A focal dystonia that is characterized by parkinsonism that is frequently accompanied by focal dystonia and progresses to generalized dystonia that has material basis in X-linked recessive inheritance of SVA retrotransposon insertion in the intron of the TATA-box binding protein associated factor 1 gene (TAF1) on chromosome Xq13.1.

Identifier: DOID:0090057
Synonyms: DYT3; Lubag; Lubag Syndrome; Torsion Dystonia-Parkinsonism, Filipino Type; XDP; X-Linked Dystonia-Parkinsonism Syndrome
Parent terms: is a focal dystonia; is a X-linked recessive disease
Evidence codes: EXP inferred from experiment; IAGP association of genotype and phenotype

Genes annotated directly (1):
- TAF1 (TATA-box binding protein associated factor 1): EXP from CTD; IAGP from ClinVar; IAGP from OMIM; 2 more
